KLHL2 (Homo sapiens): relations recorded in curated interaction databases

KLHL2 interacts with ACIN1 (IntAct/BioGRID) [PMID 28514442, 33961781]; ACTC1 (BioGRID) [PMID 10397770]; ACTR10 (IntAct/BioGRID) [PMID 28514442, 33961781]; ACTR1A (IntAct/BioGRID) [PMID 28514442, 33961781]; ACTR1B (IntAct/BioGRID) [PMID 28514442, 33961781]; ALKBH4 (BioGRID) [PMID 33961781]; APBA1 (BioGRID) [PMID 33961781]; APEX1 (BioGRID) [PMID 28986522]; APPL1 (IntAct/BioGRID) [PMID 28514442, 33961781]; ARHGEF7 (IntAct/BioGRID) [PMID 28514442, 33163274, 33961781]; ARIH1 (BioGRID) [PMID 27565346]; BCAM (IntAct/BioGRID) [PMID 25416956, 25910212]; BYSL (IntAct/BioGRID) [PMID 32296183]; CASK (IntAct/BioGRID) [PMID 28514442]; CCDC43 (IntAct/BioGRID) [PMID 25416956]; CCDC8 (IntAct/BioGRID) [PMID 28514442, 33961781]; CDC37 (IntAct/BioGRID) [PMID 32296183]; CIMIP1 (IntAct/BioGRID) [PMID 32296183]; CLK2 (IntAct/BioGRID) [PMID 25416956, 32296183]; CUL3 (IntAct/BioGRID) [PMID 21145461, 23838290, 25416956, 28514442, 30190310, 31515488 and 3 more]; CUL7 (IntAct/BioGRID) [PMID 28514442, 33961781]; CWC22 (IntAct/BioGRID) [PMID 32296183]; DCTN1 (IntAct/BioGRID) [PMID 28514442, 33961781]; DCTN2 (IntAct/BioGRID) [PMID 26186194, 28514442, 33961781]; DCTN3 (IntAct/BioGRID) [PMID 28514442, 33961781].
KLHL2 interacts with DCTN4 (IntAct/BioGRID) [PMID 28514442, 33961781]; DCTN5 (IntAct/BioGRID) [PMID 28514442, 33961781]; DCTN6 (IntAct/BioGRID) [PMID 28514442, 33961781]; DIABLO (IntAct/BioGRID) [PMID 28514442, 33961781]; DISC1 (IntAct) [PMID 31413325]; DNAJC13 (IntAct/BioGRID) [PMID 28514442, 33961781]; ELOA (IntAct/BioGRID) [PMID 32296183]; EPDR1 (IntAct/BioGRID) [PMID 28514442]; FBXL17 (IntAct/BioGRID) [PMID 28514442, 30190310, 33961781]; FBXO33 (IntAct/BioGRID) [PMID 28514442, 33961781]; FBXW8 (IntAct/BioGRID) [PMID 28514442, 33961781]; FHIP2A (IntAct/BioGRID) [PMID 28514442, 33961781]; GIT2 (IntAct/BioGRID) [PMID 28514442, 33961781]; GPRASP2 (IntAct/BioGRID) [PMID 28514442, 33961781]; IMPDH1 (IntAct/BioGRID) [PMID 28514442, 33961781]; KEAP1 (IntAct/BioGRID) [PMID 15383316, 28514442, 30190310, 32296183, 33961781]; KLHL12 (IntAct/BioGRID/HPRD) [PMID 15383316, 16189514, 21516116, 28514442, 30190310, 32296183 and 1 more]; KLHL13 (IntAct) [PMID 30190310]; KLHL17 (IntAct/BioGRID) [PMID 28514442, 30190310, 33961781]; KLHL26 (IntAct) [PMID 30190310]; KLHL3 (IntAct/BioGRID) [PMID 28514442, 32296183, 33961781]; MFAP1 (IntAct/BioGRID) [PMID 32296183]; NACC1 (BioGRID) [PMID 19121354]; NAP1L2 (IntAct/BioGRID) [PMID 32296183]; NTAQ1 (IntAct/BioGRID) [PMID 32296183].
KLHL2 interacts with NUDCD3 (BioGRID) [PMID 33961781]; OBSL1 (IntAct/BioGRID) [PMID 28514442, 33961781]; PADI6 (IntAct/BioGRID) [PMID 32296183]; PHLDB3 (IntAct/BioGRID) [PMID 28514442, 33961781]; PIBF1 (BioGRID) [PMID 32296183]; PIK3C2B (IntAct/BioGRID) [PMID 28514442, 33961781]; POLR3C (IntAct/BioGRID) [PMID 32296183]; RNPS1 (IntAct/BioGRID) [PMID 28514442]; RRBP1 (IntAct/BioGRID) [PMID 28514442]; SAMD1 (IntAct/BioGRID) [PMID 28514442]; SCYL1 (IntAct/BioGRID) [PMID 28514442, 33961781]; SDCBP (IntAct/BioGRID) [PMID 25416956, 30886144]; SIPA1L1 (IntAct/BioGRID) [PMID 28514442, 33961781]; SKP1 (IntAct) [PMID 30190310]; TCF25 (IntAct/BioGRID) [PMID 28514442, 33961781]; TMA16 (IntAct/BioGRID) [PMID 25416956, 31515488, 32296183]; TNIP2 (BioGRID) [PMID 27609421]; TNPO2 (IntAct/BioGRID) [PMID 25416956, 31515488]; TRIM47 (IntAct/BioGRID) [PMID 28514442, 33961781]; TRIM50 (IntAct/BioGRID) [PMID 32296183]; TRIM8 (IntAct/BioGRID) [PMID 28514442, 33961781]; TRIM9 (IntAct/BioGRID) [PMID 28514442, 33961781]; TSPAN5 (IntAct/BioGRID) [PMID 26186194, 28514442, 33961781]; TXNDC12 (IntAct/BioGRID) [PMID 21516116, 25416956, 31515488]; UBE2C (IntAct/BioGRID) [PMID 25416956].
KLHL2 interacts with UBE2D1 (BioGRID) [PMID 23838290]; UBE2I (BioGRID) [PMID 32296183]; UCK1 (IntAct/BioGRID) [PMID 28514442, 31938050, 33961781]; UCKL1 (IntAct/BioGRID) [PMID 28514442, 33961781]; UPRT (IntAct/BioGRID) [PMID 28514442, 33961781]; USP28 (IntAct/BioGRID) [PMID 28514442, 31938050, 33961781]; WNK1 (IntAct/BioGRID) [PMID 23838290, 24641320, 28514442, 33961781]; WNK2 (BioGRID) [PMID 23838290]; WNK3 (IntAct/BioGRID) [PMID 23838290, 28514442, 33961781]; WNK4 (BioGRID) [PMID 23838290, 24641320]; XIAP (IntAct/BioGRID) [PMID 28514442, 33961781]; YARS2 (IntAct/BioGRID) [PMID 28514442, 33961781]; ZFP36 (BioGRID) [PMID 21784977]; ZNF114 (IntAct/BioGRID) [PMID 25416956, 31515488, 32296183]; ZNF423 (BioGRID) [PMID 33961781].
KLHL2 is in a complex with CUL3 (IntAct) [PMID 14681455, 24959344, 26607111, 29249570, 35580799]; RBX1 (IntAct) [PMID 14681455, 24959344, 26607111, 29249570, 35580799].